Gene list: lysosomal transport (GO:0007041)
Species: Drosophila melanogaster
Database: FlyEnrichr library GO Biological Process 2018
Set type: genes annotated to a Gene Ontology biological process

Genes (20):
car, CG15399, comm, comt, dor, ema, fab1, g, Hgsnat, Lerp, lt, p, Rab7, rush, spin, Vamp7, Vps11, Vps16A, Vps51, Vps52
